Joubert syndrome 21
Homo sapiens, GenCC gene-disease validity submissions

Identifier: MONDO:0014288

Genes (1):
- CSPP1 (centrosome and spindle pole associated protein 1): definitive (autosomal recessive, ClinGen) PMID:20519441 PMID:24360803; strong (autosomal recessive, Labcorp Genetics (formerly Invitae)) PMID:24360807 PMID:24360808; definitive (autosomal recessive, G2P) PMID:24360803 PMID:24360807
